GO term: serotonin metabolic process
Species: Danio rerio
Database: Gene Ontology annotations
Description: The chemical reactions and pathways involving serotonin (5-hydroxytryptamine), a monoamine neurotransmitter occurring in the peripheral and central nervous systems, also having hormonal properties.
Identifier: GO:0042428
Synonyms: serotonin metabolism
Parent terms: is a phenol-containing compound metabolic process; is a indole-containing compound metabolic process
Child terms with annotated genes: serotonin biosynthetic process (2)
Aspect: biological process
Evidence codes: IBA biological aspect of ancestor

Genes annotated directly (1):
- maoa (monoamine oxidase a): involved in, IBA

Further genes annotated to more specific terms (2):
th2, tph2
